microRNA set: positive thymic T cell selection (GO:0045059)
Species: Rattus norvegicus
Database: miEAA, GO Annotations indirect mature

microRNAs (1):
rno-miR-133a-5p
